# Body Height

Organism: Homo sapiens
Source: Enrichr library PhenGenI Association 2021
Set type: genes mapped to variants associated with a trait
Resource: https://www.ncbi.nlm.nih.gov/gap/phegeni

Genes (1632):
A1CF, AADACL3, AADACL4, ABCA13, ABCA4, ABCC4, ABLIM1, ACAN, ACBD4, ACMSD, ACSS3, ACTBP8, ACTL8, ACTR6, ACVR1, ADAM18, ADAM2, ADAM28, ADAMTS10, ADAMTS17, ADAMTS2, ADAMTS3, ADAMTS9-AS2, ADAMTSL1, ADAMTSL3,
ADAP2, ADCK2, ADCY8, ADGRA3, ADGRB1, ADGRB3, ADGRD1, ADGRG6, ADRB1, AGAP1, AGMO, AGXT, AHCYP5, AJAP1, AKAP11, AKAP6, ALDH1A1, ALDH1A2, ALG8, ALK, AMZ1, ANAPC10, ANGPTL5, ANK1, ANKFN1,
ANKRD13B, ANKRD20A8P, ANKRD26P4, ANKRD46, ANKRD6, ANKRD60, ANKS1A, ANKS1B, ANTXR1, ANXA1, ANXA2P3, AOC1, APOOL, APP, APTR, ARF4P4, ARFRP1, ARG1, ARHGAP10, ARHGAP12, ARHGAP26, ARHGAP8, ARHGEF1, ARHGEF10, ARHGEF10L,
ARHGEF28, ARHGEF3, ARL2BPP5, ARL2BPP7, ARL6IP1P3, ARRDC4, ARSJ, ARSL, ART2P, ASB3, ASB9, ASCC3, ASCL2, ASS1P11, ATAD5, ATF1P1, ATF7, ATG3P1, ATIC, ATP13A2, ATP5F1A, ATP5MC1, ATP5MC1P8, ATP5MC2, ATP5MGP4,
ATP5MGP5, ATP5PBP6, ATP6AP1L, ATP6V0E1P3, ATP8B1, ATPSCKMT, ATRNL1, ATXN1, ATXN7L3B, ATXN8OS, B4GALNT3, BAMBI, BARHL2, BCAS1, BCAS3, BCKDHA, BCKDHB, BCL3, BCL7A, BCR, BET1, BICC1, BICRAL, BLTP3B, BMP2,
BMP6, BMS1P19, BNC2, BOD1, BPIFA3, BRAF, BRINP1, BRIX1, BTG2, C11orf21, C12orf60, C14orf39, C16orf82, C17orf67, C18orf32, C1orf21, C1orf94, C1QBPP1, C2CD2, C2CD4B, C4orf51, C5orf15, C5orf58, C6orf118, CABLES1,
CACNA1B, CACNA1E, CACNA2D3, CACNA2D3-AS1, CACYBPP2, CAMK1D, CAMK2D, CAMKMT, CAPZA1, CASC20, CASKIN1, CASP6, CATSPER3, CATSPER4, CBLN4, CBR4, CBX3P8, CCDC3, CCDC40, CCDC88A, CCDC91, CCL20, CCN5, CCND1, CCSER1,
CCT6P4, CD180, CD44, CD79B, CD83, CD96, CDC42EP3, CDC50B, CDCA7L, CDH10, CDH13, CDH19, CDH2, CDH22, CDK10, CDK6, CDK8, CDO1, CDRT15P1, CEACAM16, CECR2, CECR3, CENPO, CENPW, CEP120,
CEP152, CEP250, CEP63, CEP68, CEP85L, CFAP418-AS1, CFAP65, CHCHD2P9, CHCHD4P2, CHCHD7, CHD7, CHMP1A, CHMP1B2P, CHODL, CHORDC2P, CHST11, CIAO3, CITED2, CKS1BP2, CLDN23, CLIC4, CLIC6, CLOCK, CLSTN2, CLXN,
CMIP, CNKSR4P, CNPY2, CNTN2, CNTN4, CNTN5, CNTNAP2, CNTNAP5, COBL, COL1A2, COL27A1, COL4A5, COL4A6, COL6A3, COL6A5, COLGALT2, COMMD10, COPS8, CPA6, CPEB4, CPN1, CPPED1, CPT2P1, CRABP1, CRACD,
CRACR2A, CRADD, CRIM1, CRIPT, CRIPTOP2, CRISPLD2, CRYL1, CS, CSH1, CSH2, CSHL1, CSMD1, CSN3, CTAGE1, CTBP2, CTBP2P6, CTU2, CUBN, CWC22, CYCSP24, CYCSP39, CYCSP42, CYCSP55, CYFIP2, CYP19A1,
CYP20A1, CYP2C18, CYP2E1, CYRIA, CYTL1, CYYR1, CYYR1-AS1, DAB1, DCAF12, DCAF16, DCBLD1, DCDC2C, DCLK1, DCLK2, DCN, DCST2, DDAH1, DDX4, DDX55, DDX6, DEFB129, DEFB132, DGKH, DIPK1A, DIRC3,
DIS3L2, DLEU1, DLEU2, DLEU7, DLG2, DLGAP4, DMAC1, DMAC2, DMXL2, DNAH5, DNAJA1P4, DNAJA4, DNAJC15, DNAJC19P9, DNAJC27, DNM2, DNM3, DNMT3A, DOCK2, DOCK3, DOCK4, DOCK9, DOT1L, DPP10, DPYD,
DSCAM, DSCAM-IT1, DTL, DYM, DYNC1I2, DYNC2I1, E2F3, EBF1, ECE1, EDDM3A, EDDM3B, EEF1A1P17, EEF1A1P37, EEF1B2P2, EFEMP1, EFR3B, EGFEM1P, EGFR, EGFR-AS1, EGOT, EHBP1, EHF, EI24P1, EIF2AK3, EIF4E2,
ELF5, ELK3, EMCN, EML6, EN1, ENPP2, EPB41L1, EPCIP, EPDR1, ERCC4, ESR1, ESRRG, ETV1, ETV3L, ETV6, EVA1A, EXOC2, EXOC7P1, EXT1, EXTL3, EYA1, EZH2P1, F11-AS1, FABP1, FABP5P10,
FADS1, FAM124B, FAM149B1P1, FAM174A, FAM184A, FAM184B, FAM32EP, FAM9C, FANCI, FARS2, FASTKD2, FBLN2, FBLN5, FBLN7, FBN2, FBP2, FBXL7, FBXW11, FDCSP, FDPSP6, FDPSP7, FER, FERD3L, FGD4, FGF10-AS1,
FGF12, FGF18, FGFR4, FHIP2A, FHP1, FILIP1, FLI1, FLJ16171, FLJ36777, FLJ42102, FLJ45079, FLRT2, FMNL3, FMOD, FNDC3B, FOCAD, FOCAD-AS1, FOXN3, FOXN3-AS2, FOXO6, FREM1, FRS2, FST, FSTL5, FTH1P21,
FTH1P24, FTH1P5, FTLP19, FUBP3, FUT2, FXNP1, GABARAPL1, GABBR2, GABRA1, GABRB1, GABRB3, GABRG2, GALC, GALNT16, GALR1, GAPDHP57, GAPDHP68, GAS1, GAS7, GATA6, GATAD2A, GCC1, GCKR, GCN1, GCNT1,
GDF5, GDNF, GEMIN8P1, GFAP, GFPT2, GH2, GHR, GHSR, GIT1, GJD2, GLI2, GLUD1P5, GMNC, GNA12, GNG12-AS1, GOLGA7B-DT, GOLIM4, GPC5, GPC6, GPHN, GRAMD1B, GREM2, GRIA1, GRIFIN, GRIP1,
GRM6, GRXCR1, GS1-600G8.3, GSDMC, GSG1L, GUCY1A2, GXYLT2, GYG1P2, GYS1, H1-4, H2AC7, H2BC5, H2BC7, H3C4, H6PD, HABP4, HACE1, HACL1, HAVCR1P2, HCG17, HCG18, HCG22, HDAC11, HDX, HFM1,
HHIP, HHIP-AS1, HIGD1AP18, HIGD1AP2, HIPK3, HIVEP2, HK2P1, HLA-B, HLA-DQB1, HLA-S, HLX, HMGA1, HMGA2, HMGB3P23, HMGB3P25, HMGN1P17, HMGN1P19, HMGN2P28, HMGN2P32, HMGXB3, HMHB1, HNF1B, HNRNPA1P4, HNRNPA1P47, HNRNPA1P53,
HNRNPA1P61, HNRNPA1P67, HNRNPH1P3, HNRNPKP2, HNRNPKP3, HOMER1, HS1BP3-IT1, HS3ST4, HSD52, HSP90AA4P, HSP90AB2P, HSPA8P12, HSPA8P2, HSPA9P1, HSPA9P2, HSPD1P22, HSPD1P5, HSPE1P1, HSPE1P16, HTR1D, ID4, IDO1, IFITM9P, IFNL4P1, IFNLR1,
IGF1, IGF1R, IGF2BP3, IGFBP4, IGSF21, IGSF5, IHH, IL12RB2, IL13, IL1RAP, IL22RA1, IL7R, ILF3, ILF3-DT, ILRUN, IMMP2L, INHBA, INMT-MINDY4, INSIG2, INSR, INSYN2B, IPPK, IRX1, ISCA1P6, ITGA5,
ITGB7, ITGBL1, ITIH3, ITIH5, ITM2A, ITPK1, ITPR1, ITPR3, ITPRID1, IWS1, JAKMIP1, JAZF1, JCAD, JMJD4, KCMF1, KCNC2, KCNE2, KCNJ1, KCNJ12, KCNJ16, KCNJ5, KCNK17, KCNN2, KCNQ1, KCNQ3,
KCTD13, KCTD8, KCTD9P5, KDM4C, KDM6B, KIAA1549L, KIF20B, KIF26B, KIF27, KIF2A, KIT, KIZ, KIZ-AS1, KLF6, KLHL1, KLHL25, KLHL42, KLRD1, KLRF2, KNDC1, KNG1, KRT18P24, KRT18P51, KRT18P54, KRT18P63,
KRT18P9, KRT20, KRT23, KYNU, L3MBTL3, LAMA1, LAMB1, LAMP3, LARP1BP1, LARP7P4, LCORL, LDLRAD3, LFNG, LGR5, LHPP, LHX1, LIG4, LIME1, LIN28A, LIN28AP1, LIN28AP3, LIN28B, LIN28B-AS1, LINC00111, LINC00310,
LINC00458, LINC00471, LINC00520, LINC00540, LINC00558, LINC00587, LINC00626, LINC00673, LINC00706, LINC00837, LINC00861, LINC00865, LINC00870, LINC00871, LINC00879, LINC00886, LINC00907, LINC00923, LINC00924, LINC00939, LINC00951, LINC00967, LINC01020, LINC01085, LINC01108,
LINC01121, LINC01187, LINC01216, LINC01250, LINC01260, LINC01310, LINC01482, LINC01530, LINC01550, LINC01600, LINC01619, LINC01699, LINC02015, LINC02694, LINC02817, LINC02875, LINC02914, LINC02915, LINC03041, LITAF, LMO3, LNX2, LOC100133077, LOC100422737, LOC100505549,
LOC100505795, LOC100506457, LOC100507431, LOC101927013, LOC101927025, LOC101927190, LOC101927263, LOC101927342, LOC101927676, LOC101927874, LOC101927898, LOC101928146, LOC101928418, LOC101928475, LOC101928540, LOC101928627, LOC101928731, LOC101928765, LOC101928817, LOC101928989, LOC101929077, LOC101929319, LOC101929352, LOC101929485, LOC101930114,
LOC102467217, LOC102723883, LOC102724012, LOC102724050, LOC102724063, LOC102724389, LOC102724404, LOC102724566, LOC102724766, LOC102724801, LOC102724973, LOC284294, LOC400684, LOC401478, LOC642696, LOC643339, LOC90768, LOXL1, LPAR1, LRATD2, LRMDA, LRP1B, LRRC1, LRRC37B, LRRC4C,
LRRC7, LRRN3, LRRTM1, LTBP1, LTBP2, LUZP1, LYPLAL1, LYRM4, MAF, MAGEB1, MAGI1, MAGI2, MALRD1, MAML2, MAMSTR, MAP3K1, MAP3K3, MAP3K4, MAP3K7, MAP9, MAPRE1P1, MARK2P11, MARK2P12, MARK2P3, MAS1LP2,
MAST4, MATN1, MBD2, MBOAT1, MBP, MC4R, MCC, MCTP1, ME2, MEF2C-AS1, MEGF10, MEOX1, METTL15P2, MFAP2, MGAT4C, MGAT5, MGC27382, MGC34796, MGST2, MICA, MICAL1, MICB, MINDY3, MINDY4, MIR1204,
MIR1233-2, MIR1255B1, MIR1263, MIR1273C, MIR1289-2, MIR1469, MIR147A, MIR1827, MIR193B, MIR302E, MIR302F, MIR3125, MIR3131, MIR34A, MIR3660, MIR3664, MIR3672, MIR3686, MIR3688-2, MIR3920, MIR3936HG, MIR4270, MIR4293, MIR4316, MIR4417,
MIR4419B, MIR4431, MIR4458, MIR4471, MIR4522, MIR4535, MIR4642, MIR4643, MIR4686, MIR4741, MIR4744, MIR4770, MIR4780, MIR4783, MIR4801, MIR5000, MIR548AD, MIR548AE1, MIR548AQ, MIR548BA, MIR548H3, MIR548Q, MIR5579, MIR588, MIR606,
MIR6074, MIR6078, MIR6504, MIR670HG, MIR6814, MIR6880, MIR7977, MIR802, MIR8056, MIR8062, MIR8081, MIR9-3, MIR92A1, MIRLET7A1, MKRN6P, MLIP-IT1, MLST8, MMAA, MMD, MME, MMP2, MMRN2, MOB3B, MOCS3P2, MPDZ,
MRM1, MRPL42P4, MRPL50P1, MRPL51P1, MRPL57P1, MRPS35P1, MRPS36P1, MRTFA, MSRB1P1, MTCL1, MTCO3P1, MTHFD2P5, MTMR11, MTND2P1, MTND2P31, MTND2P7, MTND2P9, MTND4P25, MTND5P17, MTND5P27, MTND5P30, MUC22, MUC7, MYCN, MYL1,
MYO18B, MYO1D, MYO1F, MYO3B, MYO9A, MYO9B, MYOC, MYOCD, MYOM1, MYOM3, MYPN, MYT1L-AS1, N4BP2L2-IT2, NACA2, NACAP9, NALCN-AS1, NALF1-IT1, NANS, NARS1, NAV2, NBPF22P, NCAPG, NCKAP5, NCOR2, NCR3,
NDE1P1, NDUFC2, NDUFC2-KCTD14, NEB, NEK6, NENFP2, NFATC4, NFIA, NFIC, NFKB1, NGF, NHEJ1, NHLRC2, NID1, NIPA2P3, NIPAL2, NIPBL, NKX2-1-AS1, NLGN1, NLGN4X, NLRP1, NLRP11, NME1-NME2, NME2, NMI,
NMNAT3, NOA1, NOG, NPHP4, NPM1P12, NPM1P47, NPPC, NPR3, NPVF, NPY2R, NR0B1, NR1H4, NR2F2-AS1, NR3C1, NR3C2, NR4A2, NR5A2, NRG1, NRG1-IT1, NRXN3, NSD1, NTAN1, NTM, NTMT2, NTRK2,
NUCB2, NUCKS1, NUDT12, NUDT3, NUP153, NUP210P3, NUP35, NUP37, NXPH2, OMA1, OPRD1, OPRM1, OR10D4P, OR10D5P, OR2I1, OR2J3, OR2N1P, OR4A5, OR4C46, OR4C50P, OR51B3P, OR51B4, OR51B6, OR51M1, OR52B5P,
OR52B6, OR52T1P, OR8B2, OR8B4, OTUD7B, OVOS2P, PA2G4P3, PABPC1P10, PAK1, PAK5, PALLD, PALM2AKAP2, PAN2, PAPPA, PAPPA2, PARD3, PARD3B, PARPBP, PARVA, PASK, PBX1, PCAT5, PCCB, PCDH8P1, PCDH9,
PCLO, PCP4, PCSK5, PDCL3P1, PDE10A, PDE11A, PDE2A, PDE3A, PDE4D, PDGFC, PDGFRA, PDS5B, PDXDC1, PEAK3, PELI2, PELO, PEX2, PGAM1P12, PGBD3P4, PGM1, PHACTR2, PHB1P3, PHF20, PHGDH, PHKBP2,
PICSAR, PIGF, PIP4K2B, PIRAT1, PITX1, PITX1-AS1, PKIA, PKN2-AS1, PLAG1, PLCD4, PLCG2, PLEC, PLEK, PLEKHA1, PLEKHA5, PLG, PLPPR5, PLSCR5, PLXNC1, PMCH, PML, PNPT1, POLR1F, POLR2B, POLR2M,
POMZP3, PON1, POP1, POU2AF2, POU3F4, POU5F1, PPARD, PPARG, PPCDC, PPIAP22, PPIAP9, PPIF, PPIL6, PPM1B, PPP1R14C, PPP1R1C, PPP1R3B, PPP2R2A, PRAG1, PRDM15, PRDM9, PRDX4P1, PRELID1P1, PRELID3BP1, PRICKLE1,
PRKCA, PRKCB, PRKCG, PRKCQ-AS1, PRKCZ, PRKG1, PRKG2, PRMT6, PROCR, PRPF19P1, PRR5-ARHGAP8, PRRC2A, PRUNE2, PSMA7P1, PSMC1P12, PSMC3, PSMD10P2, PSORS1C1, PSORS1C2, PTBP2, PTCH1, PTDSS1, PTGR1, PTGR3, PTHLH,
PTMAP5, PTP4A1P4, PTPN12, PTPN14, PTPN9, PTPRD, PTPRJ, PTPRT, PTPRU, PVT1, PXMP4, QKI, QNG1, QSER1, QSOX2, RAB28, RAB2A, RAB38, RAB40C, RAB9BP1, RAD1, RAD23B, RAD23BP3, RAD51B, RALYL,
RANBP3L, RAPGEF5, RASGEF1B, RBFOX1, RBL1, RBM43, RCAN1, REST, RFC3P1, RFLNA, RFPL4AP5, RFT1, RGS1, RGS13, RGS6, RHOB, RHOBTB1, RHOD, RIC3, RIMKLBP2, RIN2, RIPK3, RIPOR2, RMI2, RNA5SP144,
RNA5SP156, RNA5SP181, RNA5SP208, RNA5SP213, RNA5SP22, RNA5SP234, RNA5SP301, RNA5SP340, RNA5SP374, RNA5SP431, RNA5SP437, RNA5SP472, RNA5SP489, RNA5SP56, RND3, RNF39, RNFT1P2, RNGTT, RNU5E-2P, RNU6-63P, RNU7-20P, RNU7-2P, RNU7-36P, RNY1P8, RNY4,
RNY4P16, RNY4P18, RNY5, ROBO2, ROR1, RORB, RPL10P11, RPL11P1, RPL12P11, RPL12P19, RPL12P36, RPL12P4, RPL13AP11, RPL17P25, RPL17P35, RPL17P46, RPL18P8, RPL21P101, RPL21P112, RPL21P2, RPL21P46, RPL21P55, RPL21P71, RPL22P11, RPL22P22,
RPL22P7, RPL23AP3, RPL23AP32, RPL23AP76, RPL23P11, RPL23P5, RPL26P19, RPL26P20, RPL29P1, RPL29P32, RPL29P6, RPL31P51, RPL31P55, RPL31P56, RPL34-DT, RPL34P26, RPL35AP37, RPL35P2, RPL36AP45, RPL36AP9, RPL36P14, RPL37P10, RPL3P8, RPL5P19, RPL5P6,
RPL6P25, RPL6P5, RPL7AP4, RPL7AP40, RPL7P13, RPL7P20, RPL7P25, RPL7P59, RPL9P19, RPL9P23, RPLP0P5, RPLP0P9, RPLP1, RPP21, RPS10P13, RPS10P9, RPS11P1, RPS14P7, RPS17P11, RPS17P15, RPS17P5, RPS18P10, RPS18P12, RPS18P6, RPS19P4,
RPS19P6, RPS23, RPS26P13, RPS26P30, RPS26P45, RPS27AP11, RPS27P21, RPS27P22, RPS27P27, RPS29P13, RPS2P32, RPS2P33, RPS3AP23, RPS3AP49, RPS4XP1, RPS4XP19, RPS4XP9, RPS6KA5, RPS6P13, RPS6P21, RPS6P24, RPS7P7, RPS8P8, RPSAP48, RPSAP49,
RRS1, RSPH3, RSRC1, RSU1, RXFP2, RYBP, RYR2, SALL4P7, SAMSN1, SBNO1, SCARB1, SCHLAP1, SCMH1, SDC2, SDR16C5, SEMA5A, SENP6, SEPTIN2, SERBP1P3, SERGEF, SERPINE2, SERPINH1, SETX, SEZ6L, SF3B4,
SFRP5, SFSWAP, SH3BP4, SH3GL3, SHISA6, SHISA9, SHOX2, SHQ1, SI, SIGLEC30P, SIM1, SIPA1L3, SIRT3, SKIC2, SKIC8, SKP1P2, SLBP, SLC12A2-DT, SLC12A6, SLC13A3, SLC16A7, SLC17A2, SLC17A8, SLC1A1, SLC1A2,
SLC1A3, SLC1A4, SLC1A7, SLC22A14, SLC23A3, SLC25A12, SLC25A51, SLC25A5P2, SLC25A5P8, SLC2A10, SLC2A13, SLC2A14, SLC2A4RG, SLC33A1, SLC35A5, SLC35F3, SLC38A6, SLC38A9, SLC39A12, SLC39A9, SLC66A1LP, SLC6A15, SLC6A2, SLC6A6P1, SLCO1C1,
SLIT3, SMAD3, SMCO3, SMIM23, SMIM29, SMIM35, SMOX, SMURF1, SMYD3, SNAI2, SNORA38, SOCS2, SOCS5, SOCS5P5, SORBS1, SORCS2, SOX5, SP3P, SPAG17, SPATA13, SPATA31C2, SPATA33, SPATA6L, SPEF2, SPOCK1,
SPOCK3, SRBD1, SRRM1, SRRM4, SRSF1P1, SSR4P1, ST6GALNAC2P1, ST8SIA4, STAC, STAG1, STARD3NL, STAT2, STAU1, STC1, STEAP4, STIM2, STK3, STK32B, STK33P1, SUB1, SUCLG2, SUGCT, SULF1, SUMO1P2, SUMO1P5,
SUPT3H, SV2A, SVIL, SVIL2P, SYF2P1, SYN3, SYNE1, SYNPR, SYT9, TAC1, TACC2, TAGAP, TARS2P1, TAS2R1, TASOR, TBC1D3P5, TBCD, TBPL2, TBX22, TBX3, TBX4, TBX5, TCAM1P, TCL1A, TCP10L3,
TEAD1, TECRL, TENM3, TENT5A, TENT5D, TET2, TEX15, TFAM, TFDP1P1, TGFA, TGFA-IT1, TGFB2, TGM4, THAP12P9, THBS1, THSD7A, TIAM2, TLE3, TLR1, TMC2, TMED10, TMED7, TMED9, TMEM100, TMEM106B,
TMEM132C, TMEM14EP, TMEM163, TMEM176A, TMEM219, TMEM74, TMEM88, TMPRSS2, TMTC1, TNFAIP6, TNFAIP8, TNKS, TNP1, TNRC6B, TNS1, TNS3, TNXB, TOMM20, TP53RK, TP63, TPBG, TPT1P13, TRA2B, TRAM1L1, TRC-GCA1-1,
TRC-GCA18-1, TRC-GCA9-2, TRD-GTC2-6, TREH, TRG-GCC2-4, TRHDE, TRHR, TRIB1, TRIM14, TRIM31, TRIM33, TRIM39, TRIM39-RPP21, TRIM51FP, TRIM6, TRIP11, TRMT44, TRPC4, TRPM3, TRR-TCG1-1, TRR-TCG6-1, TRS-CGA1-1, TRT-CGT2-1, TRY-GTA11-1, TSEN15,
TSEN34, TSHZ2, TSN, TSPAN2, TSPYL5, TTC4P1, TTLL2, TTLL4, TTLL5, TUB, TUBB2B, TUBB2BP1, TUBBP9, TULP4, TUNAR, UBA52P1, UBA52P7, UBBP1, UBD, UBE2Z, UBE3D, UGT8, UMAD1, UNC13C, UNC5C,
UQCC1, UQCRHP1, USH2A, UST, UTP15, VAC14, VAV1, VAV3, VEPH1, VGLL2, VGLL4, VIM2P, VKORC1P2, VN1R15P, VN2R20P, VTA1, VWA5B1, VWF, WASF3, WASF5P, WASHC3, WDR72, WEE2, WEE2-AS1, WLS,
WSB1, WSCD1, WWC2, WWC3, WWOX, XKR6, XRCC6P3, XYLT1, YAP1, YIPF5, YRDCP1, YTHDC2, ZBTB24, ZBTB38, ZBTB4, ZBTB7B, ZBTB7C, ZBTB8A, ZC3H11A, ZC3H11B, ZC3H8, ZCCHC24, ZDHHC7, ZFAS1, ZFAT,
ZFHX4, ZFHX4-AS1, ZGPAT, ZHX2, ZKSCAN3, ZKSCAN8P1, ZMIZ1, ZNF142, ZNF326, ZNF341, ZNF354C, ZNF367, ZNF407, ZNF438, ZNF462, ZNF507, ZNF510, ZNF536, ZNF638, ZNF646P1, ZNF652, ZNF664-FAM101A, ZNF678, ZNF750, ZNF76,
ZNF800, ZNF804A, ZNF879, ZNFX1, ZNRD2, ZNRD2-DT, ZRANB1
